Set: Brain - Caudate (Basal Ganglia) Female 70-79
Species: Homo sapiens
Database: Enrichr library GTEx Tissues V8 2023
Set type: genes expressed above or below average in a tissue or tissue sample
Resource: https://gtexportal.org/home/

Up-regulated or higher (100):
ACBD7, ACSBG1, ADCYAP1R1, AHCYL1, ANKRD34B, AQP4, ATP1B2, C1orf87, CABLES1, CDH20, CERS1, CGB2, CHAT, CHI3L1, COA6, CORT, CPE, CRB2, CSAG1, DDAH1, DEFB116, DTNA, ETNPPL, GABRA2, GABRA4,
GABRB1, GABRG1, GBX2, GNG7, GPC5, GPR143, GPR75, GPR88, GPRC5B, HHIPL1, HRH3, HS3ST5, IFNA6, IL17D, KCNH4, KHDC1L, LCN9, LGI1, LHFPL1, LHX8, LIX1, LRP4, MAPK4, MC4R, MEGF10,
MLC1, MRO, NDP, NEUROG1, NKAIN3, NPAS3, NPY, NR2E1, NTRK2, NTSR2, NWD1, OPHN1, OR10A2, OR1S2, OR2AJ1, OR4F29, OR4K2, OR8K3, PDE1B, PITPNC1, POLN, PON2, POU3F4, PPP1R1B, PRAMEF26,
PRSS35, PSD2, PTPRZ1, RANBP3L, RESP18, RGR, RGS20, RGS9, RLBP1, RYR3, SLC18A3, SLC1A2, SLC1A3, SLC5A7, SLC6A12, SLC9A7, SLCO1C1, SNX32, STON2, STOX1, SYNDIG1L, SYNPR, TNIK, TRPC3, TUBB2B
